# PMC3348545-NIHMS263168-supplement-3.pdf-176-ZNF510 ZNF510

Organism: Homo sapiens
Source: Enrichr library Rummagene transcription factors
Set type: gene sets mined from supplementary tables of open-access papers
Resource: https://rummagene.com/

Genes (51):
- ANP32B (acidic nuclear phosphoprotein 32 family member B)
- MSANTD3-TMEFF1 (MSANTD3-TMEFF1 readthrough)
- GRIN3A (glutamate ionotropic receptor NMDA type subunit 3A)
- TMOD1 (tropomodulin 1)
- MRPL50 (mitochondrial ribosomal protein L50)
- ERP44 (endoplasmic reticulum protein 44)
- TRIM14 (tripartite motif containing 14)
- ALDOB (aldolase, fructose-bisphosphate B)
- XPA (XPA, DNA damage recognition and repair factor)
- CORO2A (coronin 2A)
- GALNT12 (polypeptide N-acetylgalactosaminyltransferase 12)
- CAVIN4 (caveolae associated protein 4)
- NANS (N-acetylneuraminate synthase)
- TMEFF1 (transmembrane protein with EGF like and two follistatin like domains 1)
- TDRD7 (tudor domain containing 7)
- NUTM2G (NUT family member 2G)
- SEC61B (SEC61 translocon subunit beta)
- NUTM2F (NUT family member 2F)
- ALG2 (ALG2 alpha-1,3/1,6-mannosyltransferase)
- TEX10 (testis expressed 10)
- INVS (inversin)
- GABBR2 (gamma-aminobutyric acid type B receptor subunit 2)
- CTSL (cathepsin L)
- FOXE1 (forkhead box E1)
- OR13C3 (olfactory receptor family 13 subfamily C member 3)
- ANKS6 (ankyrin repeat and sterile alpha motif domain containing 6)
- HEMGN (hemogen)
- RNF20 (ring finger protein 20)
- TSTD2 (thiosulfate sulfurtransferase like domain containing 2)
- TBC1D2 (TBC1 domain family member 2)
- PGAP4 (post-GPI attachment to proteins GalNAc transferase 4)
- NUTM2A (NUT family member 2A)
- NUTM2B (NUT family member 2B)
- NR4A3 (nuclear receptor subfamily 4 group A member 3)
- STX17 (syntaxin 17)
- OR13C9 (olfactory receptor family 13 subfamily C member 9)
- TGFBR1 (transforming growth factor beta receptor 1)
- CTSV (cathepsin V)
- NUTM2D (NUT family member 2D)
- OR13C8 (olfactory receptor family 13 subfamily C member 8)
- TRMO (tRNA methyltransferase O)
- NUTM2E (NUT family member 2E)
- COL15A1 (collagen type XV alpha 1 chain)
- ZNF189 (zinc finger protein 189)
- CYLC2 (cylicin 2)
- PPP3R2 (protein phosphatase 3 regulatory subunit B, beta)
- BAAT (bile acid-CoA:amino acid N-acyltransferase)
- SMC2 (structural maintenance of chromosomes 2)
- MSANTD3 (Myb/SANT DNA binding domain containing 3)
- NCBP1 (nuclear cap binding protein subunit 1)
- OR13F1 (olfactory receptor family 13 subfamily F member 1)

Study: PMC3348545
